Disease: nuclear type mitochondrial complex I deficiency 8
Species: Homo sapiens
Database: Rat Genome Database disease ontology annotations
Description: A nuclear type mitochondrial complex I deficiency that has material basis in homozygous or compound heterozygous mutation in the NDUFS3 gene on chromosome 11p11.2.
Identifier: DOID:0112081
Synonyms: MC1DN8; NDUFS3-RELATED CONDITION
Parent terms: is a autosomal recessive disease; is a nuclear type mitochondrial complex I deficiency
Evidence codes: IAGP association of genotype and phenotype

Genes annotated directly (1):
- NDUFS3 (NADH:ubiquinone oxidoreductase core subunit S3): IAGP from OMIM; IAGP from ClinVar PMID:14729820; IAGP from ClinVar PMID:17576681; 2 more
